# NR4A1AS (NR4A1 antisense RNA)

Organism: Homo sapiens
Source: LncTarD

Positively regulated targets (1):
- NR4A1 (nuclear receptor subfamily 4 group A member 1): Colorectal cancer, transcriptional regulation, cell proliferation(+);cell migration(+);cell invasion(+);apoptosis process(-); PMID 31253658
